Gene set: RELL2 human tf ARCHS4 coexpression
Species: Homo sapiens
Database: Enrichr library ARCHS4 TFs Coexp
Set type: genes whose expression correlates most with the named gene across public RNA-seq samples
Resource: http://amp.pharm.mssm.edu/archs4

Genes (299):
TRAPPC14, ATP6V0E2, NDOR1, GPR137, KCNJ4, NELFB, ATP2B2, TNPO2, LMTK1, HDAC10, DNM1, KIF5A, CORO1B, ULK1, PLEKHM2, SLC6A17, APBA2, CALY, ITPK1, PKN1, LYNX1, UNC5A, LINGO1, SPTBN2, KLC1,
ELK1, PRR12, STXBP1, SYN1, PDZD4, YWHAG, HPCAL4, OGFR, MAPK8IP2, HCN2, B4GAT1, GSK3A, TPPP, TNK2, SNPH, VAMP1, TBC1D9B, PNMA3, DUS1L, FBRSL1, GNB1, UBE2M, DIRAS1, IGSF8, DGKZ,
CASKIN1, UPF1, KIAA0513, CSNK1G2, PI4KA, LGI3, PSD, VSNL1, SCYL1, NCS1, MGAT5B, ATP6V0A1, KIF3C, TUBB4A, SLC8A2, AP2M1, ZBTB7B, PPP3R1, ABHD17A, ICAM5, PNMA8B, ATXN2L, GRIN1, ARHGDIG, CNTNAP1,
ARF3, CIC, SH3BP5L, MLF2, GNB2, PPP2R5B, SNAP25, CAMKK2, STMN3, PNPLA6, ENTPD6, PPFIA3, RHBDL1, CRTC1, ATP6V0C, CLSTN1, TSC22D4, IRF2BP1, SIN3B, SNRNP70, GGT7, RAB6B, SNCB, NRGN, NPDC1,
CA11, CARMIL2, RNF187, FBXL19, DENND4B, SYNGR1, KCNAB2, ATXN7L3, HK1, RNF44, MAPRE3, CALM3, KLF16, PCNX3, ASPHD1, CPLX1, SLC25A22, KIF1A, RAB3A, ADAM11, GNAO1, PRKCZ, SLC6A7, SCAMP5, SYNGR3,
PITPNM1, USP5, SYN2, VAMP2, MAPK8IP3, FBXO41, KCNH3, JPH4, RP11-343C2.11, FAM131B, PHF24, TMEM59L, ABHD8, PTGES2, DCTN1, RNF208, PPP2R2C, SH3GLB2, LMTK3, INO80E, TMEM259, GRK6, GRK2, NDRG4, ARHGDIA,
RAP1GAP, DNAJC6, ABR, IMPDH1, LRTM2, PIP5K1C, IQSEC2, ARHGEF1, FBXO2, CABP1, CLEC2L, KNDC1, MTCH1, SULT4A1, SLC12A5, CPNE6, AMPD2, AGAP3, EDC4, PACSIN1, ADGRL1, ENO2, AGAP2, MADD, GAS2L1,
SLC17A7, MAP1A, PRRC2A, SEPTIN9, ADGRB2, CEND1, APBB1, ACAP3, NPTXR, RIMS4, GDI1, REXO1, GRINA, RTN3, PPP1R9B, BTBD2, CLIP3, NAPA, FAM219A, NCDN, DNAJB2, PRKAR1B, PANX2, TAOK2, ARHGAP45,
KCNQ2, LRCH4, DNAJC5, ASPNAT, NEURL4, ABCA7, KCNT1, ATP2B3, YWHAH, DCAF15, ANAPC2, SH3BP1, FAIM2, GABRD, SLC22A17, ATP13A2, SPRYD3, STRN4, CAMTA2, NGEF, GIT1, RP5-1187M17.10, PDXP, MINK1, MAP2K2,
KCNJ9, INTS1, ZMIZ2, RPS6KA4, ZNF865, PYGO2, SYP, UNC13A, SPTBN4, MARK2, NSMF, RPH3A, ATP6AP1, SCAF1, IQSEC3, TLE5, RUNDC3A, SPOCK2, CSK, IQSEC1, ARFGAP1, DPP7, GABBR1, ANKRD24, SEPTIN5,
ITPKA, DDN, EGLN2, PPP1R12C, WBP2, RUSF1, CPLX2, RIMS3, PLPPR2, NYAP1, ATP1A3, SBF1, CAMK2B, FAM163B, STX1A, MAPK8IP1, BRSK1, KIFC2, NCKIPSD, CLSTN3, USF2, ZFYVE28, TOLLIP, FZR1, OLFM1,
MIGA2, CLASRP, FASTK, NBEAL2, PPP6R1, CADM3, RHOT2, SGSM3, RAB11FIP4, PHYHIP, DGKQ, SREBF2, KCNC3, CDK5R2, JPH3, ABCA2, U2AF2, AP1B1, XAB2, POLRMT, MAP3K10, CHRM1, CAMK2A, DLG4
